GO term: muscle cell development
Species: Drosophila melanogaster
Database: Gene Ontology annotations
Description: The process whose specific outcome is the progression of a muscle cell over time, from its formation to the mature structure. Muscle cell development does not include the steps involved in committing an unspecified cell to the muscle cell fate.
Identifier: GO:0055001
Synonyms: muscle fiber development; muscle fibre development; myofiber development; myofibre development
Parent terms: is a cell development; part of muscle cell differentiation
Child terms with annotated genes: T-tubule organization (11); striated muscle cell development (51)
Aspect: biological process
Evidence codes: IBA biological aspect of ancestor; IGI genetic interaction; IMP mutant phenotype

Genes annotated directly (14):
- Actn (alpha actinin): involved in, IBA
- aop (anterior open): involved in, IMP PMID:16207075
- br (broad): involved in, IGI with twi PMID:16325168; IGI with Mef2 PMID:16325168
- C1GalTA (Core 1 Galactosyltransferase A): involved in, IMP PMID:26896591
- Dg (Dystroglycan): involved in, IBA
- Dys (Dystrophin): involved in, IBA
- htl (heartless): involved in, IMP PMID:16207075
- Mef2 (Myocyte enhancer factor 2): involved in, IMP PMID:16325168
- pnt (pointed): involved in, IMP PMID:16207075
- Rac1 (Rac1): involved in, IMP PMID:16125691
- sty (sprouty): involved in, IMP PMID:16207075
- tn (thin): involved in, IMP PMID:23071324
- twi (twist): involved in, IMP PMID:16325168
- wap (wings apart): involved in, IMP PMID:24026097

Further genes annotated to more specific terms (59):
Act88F, Atg1, Atg18a, Atg3, ball, bru1, Bsg, bt, C3G, CanB2, CG3894, cher, Col4a1, DAAM, dia, dor, fliI, fln, flr, how, hts, if, kon, l(2)efl, LanB1,
Lasp, mask, Mhc, Mical, Mlc2, Mlp84B, MnM, mys, Obsc, Prm, Rab2, Rab7, rhea, robo3, rols, rt, Scgdelta, sd, sls, Snap29, spdi, Syx17, tmod, tw, up,
Vamp7, Vps11, Vps39, wupA, Zasp52, Zasp66, Zasp67, zip, zormin
